GO term: purine ribonucleoside monophosphate biosynthetic process
Species: Escherichia coli K-12
Database: Gene Ontology annotations
Description: The chemical reactions and pathways resulting in the formation of purine ribonucleoside monophosphate, a compound consisting of a purine base linked to a ribose sugar esterified with phosphate on the sugar.
Identifier: GO:0009168
Synonyms: purine ribonucleoside monophosphate anabolism; purine ribonucleoside monophosphate biosynthesis; purine ribonucleoside monophosphate formation; purine ribonucleoside monophosphate synthesis
Parent terms: is a purine nucleoside monophosphate biosynthetic process; is a ribonucleoside monophosphate biosynthetic process; is a purine ribonucleoside monophosphate metabolic process
Child terms with annotated genes: AMP biosynthetic process (5); GMP biosynthetic process (5); IMP biosynthetic process (16); XMP biosynthetic process (1)
Aspect: biological process
Evidence codes: IEA electronic annotation; IGI genetic interaction

Genes annotated directly (1):
- add (adenosine deaminase): acts upstream of or within, IGI with guaA PMID:1998686 | involved in, IEA

Further genes annotated to more specific terms (22):
purU, purM, guaB, purA, purK, purL, gpt, apt, guaC, amn, purD, purF, guaA, purH, purC, purT, gsk, adk, hpt, purN, purB, purE
